Gene list: regulation of SNARE complex assembly
Species: Homo sapiens
Database: Harmonizome dataset GO Biological Process Annotations 2023
Description: Any process that modulates the frequency, rate or extent of assembly of the SNARE complex. The SNARE complex is a protein complex involved in membrane fusion; a stable ternary complex consisting of a four-helix bundle, usually formed from one R-SNARE and three Q-SNAREs with an ionic layer sandwiched between hydrophobic layers. (Gene Ontology, GO_0035542)
Link: http://amigo.geneontology.org/amigo/term/GO_0035542
Set type: biological process
Association: gene-biological process associations from curated gene annotations
Measurement: association by literature curation

Genes (13):
- ANKRD27 (ankyrin repeat domain 27)
- PRRT2 (proline rich transmembrane protein 2)
- SEPTIN8 (septin 8)
- SNCA (synuclein alpha)
- STXBP1 (syntaxin binding protein 1)
- TGFBRAP1 (transforming growth factor beta receptor associated protein 1)
- VPS11 (VPS11 core subunit of CORVET and HOPS complexes)
- VPS16 (VPS16 core subunit of CORVET and HOPS complexes)
- VPS18 (VPS18 core subunit of CORVET and HOPS complexes)
- VPS33A (VPS33A core subunit of CORVET and HOPS complexes)
- VPS39 (VPS39 subunit of HOPS complex)
- VPS41 (VPS41 subunit of HOPS complex)
- VPS8 (VPS8 subunit of CORVET complex)
